chemical compound accumulation: increased (histidine)
Saccharomyces cerevisiae S288C, Saccharomyces Genome Database phenotype annotations

Parent terms: is a chemical compound accumulation: increased

Genes whose perturbation gives this phenotype (36):
- BUD19 (Dubious open reading frame; unlikely to encode a functional protein, based on available experimental and comparative sequence data; not conserved in closely related Saccharomyces species; 88% of ORF overlaps the verified gene RPL39; diploid mutant displays a weak budding pattern phenotype in a systematic assay): null, systematic mutation set PMID:27693354
- CGI121 (Cgi121p): null, systematic mutation set PMID:27693354
- CRD1 (cardiolipin synthase): null, classical genetics, intracellular levels of histidine increased by 26.19% relative to wt PMID:31672571
- DCC1 (Dcc1p): null, systematic mutation set PMID:27693354
- DUS3 (tRNA dihydrouridine synthase DUS3): null, systematic mutation set PMID:27693354
- ELP6 (Elongator subunit ELP6): null, systematic mutation set PMID:27693354
- GIM3 (tubulin-binding prefolding complex subunit GIM3): null, systematic mutation set PMID:27693354
- GRX2 (dithiol glutaredoxin GRX2): null, systematic mutation set PMID:27693354
- HHY1 (Hhy1p): null, systematic mutation set PMID:27693354
- IKI1 (Elongator subunit IKI1): null, systematic mutation set PMID:27693354
- KTI11 (Kti11p): null, systematic mutation set PMID:27693354
- KTR4 (putative mannosyltransferase): null, systematic mutation set PMID:27693354
- MDM32 (Mdm32p): null, systematic mutation set PMID:27693354
- NHP10 (Nhp10p): null, systematic mutation set PMID:27693354
- NMA2 (nicotinamide-nucleotide adenylyltransferase NMA2): null, systematic mutation set PMID:27693354
- NPR3 (Npr3p): null, systematic mutation set PMID:27693354
- RAD51 (recombinase RAD51): null, systematic mutation set PMID:27693354
- RAD59 (Rad59p): null, systematic mutation set PMID:27693354
- RBS1 (Rbs1p): null, systematic mutation set PMID:27693354
- REI1 (Rei1p): null, systematic mutation set PMID:27693354
- RGS2 (GTPase-activating protein RGS2): null, systematic mutation set PMID:27693354
- RPL16A (60S ribosomal protein uL13 RPL16A): null, systematic mutation set PMID:27693354
- RPL19A (60S ribosomal protein eL19 RPL19A): null, systematic mutation set PMID:27693354
- RPS17B (40S ribosomal protein eS17 RPS17B): null, systematic mutation set PMID:27693354
- RPS8A (40S ribosomal protein eS8 RPS8A): null, systematic mutation set PMID:27693354
- SIT4 (type 2A-related serine/threonine-protein phosphatase SIT4): null, systematic mutation set PMID:27693354
- SLX1 (endonuclease): null, systematic mutation set PMID:27693354
- SSN8 (cyclin-dependent protein serine/threonine kinase regulator SSN8): null, systematic mutation set PMID:27693354
- TAF14 (TATA-binding protein-associated factor TAF14): null, systematic mutation set PMID:27693354
- YBL071C-B (uncharacterized protein): null, systematic mutation set PMID:27693354
- YFL041W-A (uncharacterized protein): null, systematic mutation set PMID:27693354
- YGL007C-A (uncharacterized protein): null, systematic mutation set PMID:27693354
- YLR366W: null, systematic mutation set PMID:27693354
- YNL067W-A: null, systematic mutation set PMID:27693354
- YRR1 (Yrr1p): null, systematic mutation set PMID:27693354
- YTA6 (putative AAA family ATPase YTA6): null, systematic mutation set PMID:27693354
